Organism: Homo sapiens
Source: Harmonizome dataset PFOCR Pathway Figure Associations 2024
Set type: pathway
Association: protein-pathway associations extracted from figures in published literature
Measurement: association by literature curation

Genes (9):
- CDH2 (cadherin 2)
- FZD6 (frizzled class receptor 6)
- MTOR (mechanistic target of rapamycin kinase)
- CDH1 (cadherin 1)
- MDM2 (MDM2 proto-oncogene)
- BAX (BCL2 associated X, apoptosis regulator)
- NOTCH1 (notch receptor 1)
- SRC (SRC proto-oncogene, non-receptor tyrosine kinase)
- STAT3 (signal transducer and activator of transcription 3)

Set: PMC10218870__F1
Schematic diagram showing the main molecular targets of luteolin during the initial steps of the metastatic cascade (Pathway Figure Optical Character Recognition, )
Study: PMC10218870
Link: https://pfocr.wikipathways.org/figures/PMC10218870__F1.html
